Organism: Candida albicans SC5314
Source: Gene Ontology annotations
Aspect: molecular function
Evidence codes: IBA biological aspect of ancestor

Genes annotated directly (2):
- CAALFM_C403680CA (uncharacterized protein): enables, IBA
- RAD4: enables, IBA

Further genes annotated to more specific terms (8):
CAALFM_CR01790CA CAALFM_CR04120CA MLH1 MLH3 MSH2 MSH3 MSH6 PMS1

GO term: DNA damage sensor activity
A molecule that recognises toxic DNA structures, for example, double-strand breaks or collapsed replication forks, and initiates a signaling response.
Identifier: GO:0140612
Synonyms: DNA damage sensing activity
Parent terms: is a molecular sensor activity
Child terms with annotated genes: ATP-dependent DNA damage sensor activity (8)
